negative regulation of interleukin-7 production
Homo sapiens, Gene Ontology annotations

Any process that stops, prevents, or reduces the frequency, rate, or extent of interleukin-7 production.

Identifier: GO:0032716
Synonyms: down regulation of interleukin-7 production; down-regulation of interleukin-7 production; downregulation of interleukin-7 production; negative regulation of IL-7 production
Parent terms: is a negative regulation of cytokine production; is a regulation of interleukin-7 production
Regulates: negatively regulates interleukin-7 production
Aspect: biological process
Evidence codes: IDA direct assay

Genes annotated directly (1):
- MIR181C (microRNA 181c): acts upstream of, IDA (occurs in peripheral blood mononuclear cell) PMID:25962782 | involved in, IDA (causally upstream of negative regulation of interleukin-7 production; occurs in peripheral blood mononuclear cell) PMID:25962782
